microRNA set: kidney
Species: Homo sapiens
Database: miEAA, TissueAtlas mature

microRNAs (888):
hsa-let-7a-5p, hsa-let-7b-3p, hsa-let-7b-5p, hsa-let-7c-5p, hsa-let-7d-3p, hsa-let-7d-5p, hsa-let-7e-5p, hsa-let-7f-1-3p, hsa-let-7f-5p, hsa-let-7g-5p, hsa-let-7i-5p, hsa-miR-100-5p, hsa-miR-101-3p, hsa-miR-103a-3p, hsa-miR-106b-5p, hsa-miR-107, hsa-miR-10a-5p, hsa-miR-10b-3p, hsa-miR-10b-5p, hsa-miR-1179, hsa-miR-1180-3p, hsa-miR-1181, hsa-miR-1182, hsa-miR-1183, hsa-miR-1185-1-3p,
hsa-miR-1185-2-3p, hsa-miR-1202, hsa-miR-1207-5p, hsa-miR-1208, hsa-miR-122-5p, hsa-miR-1224-5p, hsa-miR-1225-5p, hsa-miR-1226-5p, hsa-miR-1227-5p, hsa-miR-1228-3p, hsa-miR-1228-5p, hsa-miR-1229-3p, hsa-miR-1229-5p, hsa-miR-1233-5p, hsa-miR-1234-3p, hsa-miR-1236-3p, hsa-miR-1236-5p, hsa-miR-1237-3p, hsa-miR-1237-5p, hsa-miR-1238-3p, hsa-miR-1238-5p, hsa-miR-124-3p, hsa-miR-1246, hsa-miR-1247-3p, hsa-miR-1247-5p,
hsa-miR-1249-3p, hsa-miR-1250-5p, hsa-miR-125a-3p, hsa-miR-125a-5p, hsa-miR-125b-1-3p, hsa-miR-125b-2-3p, hsa-miR-125b-5p, hsa-miR-126-3p, hsa-miR-126-5p, hsa-miR-1260a, hsa-miR-1260b, hsa-miR-1261, hsa-miR-1266-5p, hsa-miR-1267, hsa-miR-1268a, hsa-miR-1268b, hsa-miR-127-3p, hsa-miR-1273c, hsa-miR-1275, hsa-miR-1276, hsa-miR-128-3p, hsa-miR-1281, hsa-miR-1285-3p, hsa-miR-1285-5p, hsa-miR-1288-3p,
hsa-miR-129-1-3p, hsa-miR-129-2-3p, hsa-miR-129-5p, hsa-miR-1290, hsa-miR-1295a, hsa-miR-1295b-3p, hsa-miR-1296-5p, hsa-miR-1299, hsa-miR-1303, hsa-miR-1304-3p, hsa-miR-1305, hsa-miR-1306-3p, hsa-miR-1307-3p, hsa-miR-1307-5p, hsa-miR-130a-3p, hsa-miR-130b-3p, hsa-miR-132-3p, hsa-miR-1321, hsa-miR-1322, hsa-miR-1323, hsa-miR-133a-3p, hsa-miR-133b, hsa-miR-134-5p, hsa-miR-135a-3p, hsa-miR-135b-5p,
hsa-miR-136-3p, hsa-miR-136-5p, hsa-miR-138-2-3p, hsa-miR-139-3p, hsa-miR-140-3p, hsa-miR-140-5p, hsa-miR-141-3p, hsa-miR-142-3p, hsa-miR-142-5p, hsa-miR-143-3p, hsa-miR-144-3p, hsa-miR-145-3p, hsa-miR-145-5p, hsa-miR-1469, hsa-miR-146a-5p, hsa-miR-146b-5p, hsa-miR-1470, hsa-miR-1471, hsa-miR-148a-3p, hsa-miR-148b-3p, hsa-miR-149-3p, hsa-miR-149-5p, hsa-miR-150-3p, hsa-miR-150-5p, hsa-miR-151a-3p,
hsa-miR-151a-5p, hsa-miR-151b, hsa-miR-152-3p, hsa-miR-1538, hsa-miR-1539, hsa-miR-154-5p, hsa-miR-155-5p, hsa-miR-1587, hsa-miR-15a-5p, hsa-miR-15b-5p, hsa-miR-16-5p, hsa-miR-17-5p, hsa-miR-181a-5p, hsa-miR-181b-5p, hsa-miR-181c-5p, hsa-miR-181d-5p, hsa-miR-1825, hsa-miR-183-3p, hsa-miR-184, hsa-miR-185-5p, hsa-miR-186-5p, hsa-miR-187-5p, hsa-miR-188-5p, hsa-miR-18b-3p, hsa-miR-1909-5p,
hsa-miR-191-3p, hsa-miR-1910-5p, hsa-miR-1914-3p, hsa-miR-1915-3p, hsa-miR-1915-5p, hsa-miR-192-5p, hsa-miR-193a-3p, hsa-miR-193a-5p, hsa-miR-193b-3p, hsa-miR-193b-5p, hsa-miR-194-3p, hsa-miR-194-5p, hsa-miR-195-3p, hsa-miR-195-5p, hsa-miR-196a-5p, hsa-miR-196b-5p, hsa-miR-197-3p, hsa-miR-197-5p, hsa-miR-1972, hsa-miR-1973, hsa-miR-198, hsa-miR-199a-3p, hsa-miR-199a-5p, hsa-miR-199b-5p, hsa-miR-19a-3p,
hsa-miR-19b-3p, hsa-miR-200a-3p, hsa-miR-200a-5p, hsa-miR-200b-3p, hsa-miR-200b-5p, hsa-miR-200c-3p, hsa-miR-202-3p, hsa-miR-203a-3p, hsa-miR-204-3p, hsa-miR-204-5p, hsa-miR-205-3p, hsa-miR-206, hsa-miR-20a-5p, hsa-miR-20b-5p, hsa-miR-21-3p, hsa-miR-21-5p, hsa-miR-210-3p, hsa-miR-211-3p, hsa-miR-2113, hsa-miR-2116-3p, hsa-miR-2117, hsa-miR-212-3p, hsa-miR-214-3p, hsa-miR-214-5p, hsa-miR-215-5p,
hsa-miR-218-5p, hsa-miR-219a-5p, hsa-miR-22-3p, hsa-miR-221-3p, hsa-miR-222-3p, hsa-miR-223-3p, hsa-miR-224-5p, hsa-miR-2276-3p, hsa-miR-2277-3p, hsa-miR-2278, hsa-miR-2392, hsa-miR-23a-3p, hsa-miR-23a-5p, hsa-miR-23b-3p, hsa-miR-23c, hsa-miR-24-3p, hsa-miR-2467-3p, hsa-miR-25-3p, hsa-miR-26a-5p, hsa-miR-26b-5p, hsa-miR-27a-3p, hsa-miR-27b-3p, hsa-miR-28-3p, hsa-miR-28-5p, hsa-miR-2861,
hsa-miR-296-5p, hsa-miR-297, hsa-miR-29a-3p, hsa-miR-29b-1-5p, hsa-miR-29b-3p, hsa-miR-29c-3p, hsa-miR-29c-5p, hsa-miR-3064-5p, hsa-miR-30a-3p, hsa-miR-30a-5p, hsa-miR-30b-3p, hsa-miR-30b-5p, hsa-miR-30c-1-3p, hsa-miR-30c-2-3p, hsa-miR-30c-5p, hsa-miR-30d-5p, hsa-miR-30e-3p, hsa-miR-30e-5p, hsa-miR-31-5p, hsa-miR-3117-3p, hsa-miR-3121-3p, hsa-miR-3125, hsa-miR-3127-5p, hsa-miR-3130-3p, hsa-miR-3131,
hsa-miR-3132, hsa-miR-3135a, hsa-miR-3135b, hsa-miR-3137, hsa-miR-3138, hsa-miR-3141, hsa-miR-3147, hsa-miR-3148, hsa-miR-3149, hsa-miR-3150b-3p, hsa-miR-3150b-5p, hsa-miR-3154, hsa-miR-3155b, hsa-miR-3156-5p, hsa-miR-3158-3p, hsa-miR-3158-5p, hsa-miR-3161, hsa-miR-3162-3p, hsa-miR-3162-5p, hsa-miR-3163, hsa-miR-3164, hsa-miR-3173-3p, hsa-miR-3174, hsa-miR-3176, hsa-miR-3177-3p,
hsa-miR-3177-5p, hsa-miR-3178, hsa-miR-3180-3p, hsa-miR-3180-5p, hsa-miR-3181, hsa-miR-3184-3p, hsa-miR-3185, hsa-miR-3186-3p, hsa-miR-3187-3p, hsa-miR-3187-5p, hsa-miR-3188, hsa-miR-3189-3p, hsa-miR-3189-5p, hsa-miR-3190-3p, hsa-miR-3190-5p, hsa-miR-3194-5p, hsa-miR-3195, hsa-miR-3196, hsa-miR-3197, hsa-miR-3198, hsa-miR-32-3p, hsa-miR-3200-5p, hsa-miR-3202, hsa-miR-320a-3p, hsa-miR-320b,
hsa-miR-320c, hsa-miR-320d, hsa-miR-320e, hsa-miR-324-3p, hsa-miR-324-5p, hsa-miR-328-3p, hsa-miR-330-3p, hsa-miR-331-3p, hsa-miR-335-3p, hsa-miR-335-5p, hsa-miR-337-3p, hsa-miR-338-3p, hsa-miR-338-5p, hsa-miR-339-3p, hsa-miR-33b-3p, hsa-miR-340-5p, hsa-miR-342-3p, hsa-miR-345-3p, hsa-miR-345-5p, hsa-miR-34a-5p, hsa-miR-34b-5p, hsa-miR-34c-3p, hsa-miR-3605-5p, hsa-miR-3609, hsa-miR-361-3p,
hsa-miR-361-5p, hsa-miR-3610, hsa-miR-3614-5p, hsa-miR-3616-3p, hsa-miR-3617-5p, hsa-miR-3619-3p, hsa-miR-362-3p, hsa-miR-362-5p, hsa-miR-3620-3p, hsa-miR-3620-5p, hsa-miR-3621, hsa-miR-3622a-5p, hsa-miR-3622b-5p, hsa-miR-363-3p, hsa-miR-3646, hsa-miR-3648, hsa-miR-3650, hsa-miR-3651, hsa-miR-3652, hsa-miR-3654, hsa-miR-3655, hsa-miR-3659, hsa-miR-365a-3p, hsa-miR-365a-5p, hsa-miR-365b-5p,
hsa-miR-3660, hsa-miR-3663-3p, hsa-miR-3663-5p, hsa-miR-3665, hsa-miR-3666, hsa-miR-3667-5p, hsa-miR-3675-3p, hsa-miR-3677-3p, hsa-miR-3678-3p, hsa-miR-3679-3p, hsa-miR-3679-5p, hsa-miR-3680-3p, hsa-miR-3682-3p, hsa-miR-3689a-3p, hsa-miR-3689a-5p, hsa-miR-3689b-3p, hsa-miR-3689f, hsa-miR-3692-5p, hsa-miR-370-3p, hsa-miR-3713, hsa-miR-3714, hsa-miR-371a-5p, hsa-miR-371b-5p, hsa-miR-373-3p, hsa-miR-373-5p,
hsa-miR-374a-5p, hsa-miR-374b-5p, hsa-miR-376a-3p, hsa-miR-376c-3p, hsa-miR-377-3p, hsa-miR-378a-3p, hsa-miR-378b, hsa-miR-378c, hsa-miR-378d, hsa-miR-378e, hsa-miR-378f, hsa-miR-378g, hsa-miR-378i, hsa-miR-378j, hsa-miR-381-3p, hsa-miR-382-5p, hsa-miR-383-5p, hsa-miR-3907, hsa-miR-3911, hsa-miR-3917, hsa-miR-3923, hsa-miR-3925-5p, hsa-miR-3926, hsa-miR-3934-3p, hsa-miR-3934-5p,
hsa-miR-3935, hsa-miR-3937, hsa-miR-3938, hsa-miR-3940-5p, hsa-miR-3944-5p, hsa-miR-3945, hsa-miR-3960, hsa-miR-3976, hsa-miR-409-3p, hsa-miR-422a, hsa-miR-423-3p, hsa-miR-423-5p, hsa-miR-424-3p, hsa-miR-424-5p, hsa-miR-425-3p, hsa-miR-425-5p, hsa-miR-4251, hsa-miR-4253, hsa-miR-4257, hsa-miR-4259, hsa-miR-4260, hsa-miR-4261, hsa-miR-4265, hsa-miR-4269, hsa-miR-4270,
hsa-miR-4271, hsa-miR-4274, hsa-miR-4280, hsa-miR-4281, hsa-miR-4282, hsa-miR-4284, hsa-miR-4286, hsa-miR-429, hsa-miR-4290, hsa-miR-4291, hsa-miR-4294, hsa-miR-4296, hsa-miR-4297, hsa-miR-4298, hsa-miR-4299, hsa-miR-4300, hsa-miR-4303, hsa-miR-4304, hsa-miR-4306, hsa-miR-431-5p, hsa-miR-4310, hsa-miR-4311, hsa-miR-4312, hsa-miR-4313, hsa-miR-4314,
hsa-miR-4315, hsa-miR-4316, hsa-miR-4317, hsa-miR-432-5p, hsa-miR-4322, hsa-miR-4323, hsa-miR-4324, hsa-miR-4326, hsa-miR-4327, hsa-miR-4418, hsa-miR-4421, hsa-miR-4422, hsa-miR-4428, hsa-miR-4429, hsa-miR-4430, hsa-miR-4433a-3p, hsa-miR-4433a-5p, hsa-miR-4436b-3p, hsa-miR-4436b-5p, hsa-miR-4440, hsa-miR-4441, hsa-miR-4442, hsa-miR-4443, hsa-miR-4444, hsa-miR-4446-3p,
hsa-miR-4447, hsa-miR-4449, hsa-miR-4450, hsa-miR-4451, hsa-miR-4455, hsa-miR-4456, hsa-miR-4458, hsa-miR-4462, hsa-miR-4463, hsa-miR-4465, hsa-miR-4466, hsa-miR-4468, hsa-miR-4470, hsa-miR-4472, hsa-miR-4476, hsa-miR-4478, hsa-miR-4481, hsa-miR-4482-3p, hsa-miR-4483, hsa-miR-4484, hsa-miR-4485-3p, hsa-miR-4486, hsa-miR-4487, hsa-miR-4488, hsa-miR-4489,
hsa-miR-4492, hsa-miR-4493, hsa-miR-4494, hsa-miR-4496, hsa-miR-4497, hsa-miR-4498, hsa-miR-4499, hsa-miR-4502, hsa-miR-4505, hsa-miR-4506, hsa-miR-4507, hsa-miR-4508, hsa-miR-4510, hsa-miR-4513, hsa-miR-4514, hsa-miR-4515, hsa-miR-4516, hsa-miR-4519, hsa-miR-451a, hsa-miR-452-5p, hsa-miR-4522, hsa-miR-4526, hsa-miR-4530, hsa-miR-4531, hsa-miR-4533,
hsa-miR-4534, hsa-miR-4535, hsa-miR-4538, hsa-miR-4539, hsa-miR-455-5p, hsa-miR-4632-5p, hsa-miR-4633-5p, hsa-miR-4634, hsa-miR-4636, hsa-miR-4638-3p, hsa-miR-4638-5p, hsa-miR-4640-3p, hsa-miR-4640-5p, hsa-miR-4642, hsa-miR-4644, hsa-miR-4646-3p, hsa-miR-4646-5p, hsa-miR-4647, hsa-miR-4648, hsa-miR-4649-3p, hsa-miR-4651, hsa-miR-4652-3p, hsa-miR-4653-3p, hsa-miR-4654, hsa-miR-4655-3p,
hsa-miR-4655-5p, hsa-miR-4656, hsa-miR-4659a-3p, hsa-miR-4660, hsa-miR-4664-3p, hsa-miR-4665-3p, hsa-miR-4665-5p, hsa-miR-4666b, hsa-miR-4667-3p, hsa-miR-4667-5p, hsa-miR-4668-5p, hsa-miR-4669, hsa-miR-4672, hsa-miR-4673, hsa-miR-4674, hsa-miR-4675, hsa-miR-4676-5p, hsa-miR-4682, hsa-miR-4685-5p, hsa-miR-4687-3p, hsa-miR-4688, hsa-miR-4689, hsa-miR-4690-5p, hsa-miR-4692, hsa-miR-4695-3p,
hsa-miR-4695-5p, hsa-miR-4697-3p, hsa-miR-4697-5p, hsa-miR-4698, hsa-miR-4700-3p, hsa-miR-4700-5p, hsa-miR-4701-3p, hsa-miR-4701-5p, hsa-miR-4704-5p, hsa-miR-4706, hsa-miR-4707-3p, hsa-miR-4707-5p, hsa-miR-4710, hsa-miR-4711-3p, hsa-miR-4713-3p, hsa-miR-4714-5p, hsa-miR-4715-5p, hsa-miR-4716-3p, hsa-miR-4716-5p, hsa-miR-4717-3p, hsa-miR-4721, hsa-miR-4723-3p, hsa-miR-4725-3p, hsa-miR-4725-5p, hsa-miR-4726-5p,
hsa-miR-4728-3p, hsa-miR-4728-5p, hsa-miR-4730, hsa-miR-4731-3p, hsa-miR-4732-5p, hsa-miR-4733-5p, hsa-miR-4734, hsa-miR-4736, hsa-miR-4737, hsa-miR-4738-3p, hsa-miR-4739, hsa-miR-4740-5p, hsa-miR-4741, hsa-miR-4743-5p, hsa-miR-4745-5p, hsa-miR-4746-3p, hsa-miR-4746-5p, hsa-miR-4747-5p, hsa-miR-4748, hsa-miR-4749-3p, hsa-miR-4749-5p, hsa-miR-4750-5p, hsa-miR-4751, hsa-miR-4753-5p, hsa-miR-4754,
hsa-miR-4755-3p, hsa-miR-4758-3p, hsa-miR-4758-5p, hsa-miR-4762-3p, hsa-miR-4763-3p, hsa-miR-4763-5p, hsa-miR-4767, hsa-miR-4769-3p, hsa-miR-4769-5p, hsa-miR-4773, hsa-miR-4776-5p, hsa-miR-4778-5p, hsa-miR-4783-3p, hsa-miR-4784, hsa-miR-4785, hsa-miR-4786-3p, hsa-miR-4787-3p, hsa-miR-4787-5p, hsa-miR-4788, hsa-miR-4793-3p, hsa-miR-4793-5p, hsa-miR-4800-5p, hsa-miR-483-3p, hsa-miR-483-5p, hsa-miR-484,
hsa-miR-485-3p, hsa-miR-486-5p, hsa-miR-490-5p, hsa-miR-492, hsa-miR-493-3p, hsa-miR-494-3p, hsa-miR-495-3p, hsa-miR-497-5p, hsa-miR-498-5p, hsa-miR-5001-5p, hsa-miR-5003-3p, hsa-miR-5003-5p, hsa-miR-5006-5p, hsa-miR-5007-5p, hsa-miR-5008-3p, hsa-miR-5008-5p, hsa-miR-500a-3p, hsa-miR-500a-5p, hsa-miR-500b-5p, hsa-miR-501-5p, hsa-miR-5010-3p, hsa-miR-5010-5p, hsa-miR-502-3p, hsa-miR-505-3p, hsa-miR-508-5p,
hsa-miR-5088-5p, hsa-miR-509-5p, hsa-miR-5090, hsa-miR-5092, hsa-miR-5093, hsa-miR-5100, hsa-miR-512-3p, hsa-miR-513a-3p, hsa-miR-513a-5p, hsa-miR-513b-5p, hsa-miR-513c-5p, hsa-miR-514b-5p, hsa-miR-516a-5p, hsa-miR-516b-5p, hsa-miR-5187-5p, hsa-miR-5188, hsa-miR-5189-5p, hsa-miR-518a-5p, hsa-miR-518b, hsa-miR-518c-5p, hsa-miR-518e-5p, hsa-miR-5190, hsa-miR-5192, hsa-miR-5194, hsa-miR-5195-3p,
hsa-miR-5195-5p, hsa-miR-5196-3p, hsa-miR-5196-5p, hsa-miR-519e-5p, hsa-miR-520b-3p, hsa-miR-520d-3p, hsa-miR-520e-3p, hsa-miR-525-5p, hsa-miR-526b-5p, hsa-miR-532-3p, hsa-miR-532-5p, hsa-miR-539-5p, hsa-miR-542-5p, hsa-miR-545-3p, hsa-miR-548ae-3p, hsa-miR-548ai, hsa-miR-548aj-3p, hsa-miR-548am-5p, hsa-miR-548ap-3p, hsa-miR-548aq-5p, hsa-miR-548az-5p, hsa-miR-548c-3p, hsa-miR-548d-5p, hsa-miR-548f-3p, hsa-miR-548q,
hsa-miR-548t-5p, hsa-miR-548x-3p, hsa-miR-548y, hsa-miR-550a-3-5p, hsa-miR-550a-5p, hsa-miR-550b-2-5p, hsa-miR-551b-5p, hsa-miR-557, hsa-miR-5571-5p, hsa-miR-5572, hsa-miR-5580-3p, hsa-miR-5581-5p, hsa-miR-5584-5p, hsa-miR-5585-3p, hsa-miR-5585-5p, hsa-miR-5587-5p, hsa-miR-5588-3p, hsa-miR-563, hsa-miR-564, hsa-miR-5684, hsa-miR-5685, hsa-miR-5696, hsa-miR-5698, hsa-miR-5700, hsa-miR-5703,
hsa-miR-5708, hsa-miR-572, hsa-miR-5739, hsa-miR-574-3p, hsa-miR-574-5p, hsa-miR-575, hsa-miR-5787, hsa-miR-583, hsa-miR-584-5p, hsa-miR-590-5p, hsa-miR-595, hsa-miR-596, hsa-miR-601, hsa-miR-602, hsa-miR-605-5p, hsa-miR-6068, hsa-miR-6069, hsa-miR-6071, hsa-miR-6073, hsa-miR-6074, hsa-miR-6075, hsa-miR-6076, hsa-miR-6081, hsa-miR-6083, hsa-miR-6084,
hsa-miR-6085, hsa-miR-6086, hsa-miR-6088, hsa-miR-6089, hsa-miR-6090, hsa-miR-610, hsa-miR-6124, hsa-miR-6125, hsa-miR-6126, hsa-miR-6127, hsa-miR-6129, hsa-miR-613, hsa-miR-6130, hsa-miR-6131, hsa-miR-6132, hsa-miR-6133, hsa-miR-6134, hsa-miR-614, hsa-miR-615-3p, hsa-miR-6165, hsa-miR-617, hsa-miR-622, hsa-miR-623, hsa-miR-625-3p, hsa-miR-629-3p,
hsa-miR-630, hsa-miR-631, hsa-miR-632, hsa-miR-634, hsa-miR-636, hsa-miR-638, hsa-miR-640, hsa-miR-642a-3p, hsa-miR-642b-3p, hsa-miR-645, hsa-miR-648, hsa-miR-650, hsa-miR-6500-3p, hsa-miR-6500-5p, hsa-miR-6503-3p, hsa-miR-6503-5p, hsa-miR-6507-3p, hsa-miR-6507-5p, hsa-miR-6508-5p, hsa-miR-6509-5p, hsa-miR-6510-5p, hsa-miR-6511a-3p, hsa-miR-6511a-5p, hsa-miR-6511b-3p, hsa-miR-6511b-5p,
hsa-miR-6512-5p, hsa-miR-6515-3p, hsa-miR-6515-5p, hsa-miR-652-5p, hsa-miR-654-5p, hsa-miR-659-3p, hsa-miR-660-3p, hsa-miR-660-5p, hsa-miR-662, hsa-miR-663a, hsa-miR-663b, hsa-miR-664a-3p, hsa-miR-664b-3p, hsa-miR-664b-5p, hsa-miR-665, hsa-miR-670-5p, hsa-miR-671-5p, hsa-miR-6715b-3p, hsa-miR-6716-3p, hsa-miR-6716-5p, hsa-miR-6717-5p, hsa-miR-6718-5p, hsa-miR-6722-3p, hsa-miR-6724-5p, hsa-miR-7-5p,
hsa-miR-708-5p, hsa-miR-711, hsa-miR-718, hsa-miR-758-5p, hsa-miR-760, hsa-miR-762, hsa-miR-765, hsa-miR-766-3p, hsa-miR-766-5p, hsa-miR-767-3p, hsa-miR-769-3p, hsa-miR-770-5p, hsa-miR-873-3p, hsa-miR-874-3p, hsa-miR-877-5p, hsa-miR-885-3p, hsa-miR-885-5p, hsa-miR-887-3p, hsa-miR-892b, hsa-miR-9-3p, hsa-miR-921, hsa-miR-92a-3p, hsa-miR-92b-3p, hsa-miR-93-5p, hsa-miR-933,
hsa-miR-934, hsa-miR-936, hsa-miR-937-3p, hsa-miR-937-5p, hsa-miR-939-3p, hsa-miR-939-5p, hsa-miR-940, hsa-miR-96-5p, hsa-miR-98-3p, hsa-miR-98-5p, hsa-miR-99a-5p, hsa-miR-99b-3p, hsa-miR-99b-5p
